R-spondin-3 (RSPO3)
Therapeutic Target Database, clinical trial target

Gene: RSPO3
Synonyms: hRspo3; hPWTSR; Thrombospondin type-1 domain-containing protein 2; Roof plate-specific spondin-3; Protein with TSP type-1 repeat
Class: R-spondin family
Function: Activator of the canonical Wnt signaling pathway by acting as a ligand for LGR4-6 receptors, which acts as a key regulator of angiogenesis. Upon binding to LGR4-6 (LGR4, LGR5 or LGR6), LGR4-6 associate with phosphorylated LRP6 and frizzled receptors that are activated by extracellular Wnt receptors, triggering the canonical Wnt signaling pathway to increase expression of target genes. Also regulates the canonical Wnt/beta-catenin-dependent pathway and non-canonical Wnt signaling by acting as an inhibitor of ZNRF3, an important regulator of the Wnt signaling pathway. Acts as a ligand for frizzled FZD8 and LRP6. May negatively regulate the TGF-beta pathway. Acts as a key regulator of angiogenesis by controlling vascular stability and pruning: acts by activating the non-canonical Wnt signaling pathway in endothelial cells. Can also amplify Wnt signaling pathway independently of LGR4-6 receptors, possibly by acting as a direct antagonistic ligand to RNF43 and ZNRF3.

Drugs by highest clinical status
Phase 1: Rosmantuzumab (inhibitor); OMP-131R10
